PMC3526425-1471-2164-13-572-S3.xlsx-Th2 Specific Genes Th2 down-TF Binding Prediction
Homo sapiens, Enrichr library Rummagene signatures

Study: PMC3526425
Set type: gene sets mined from supplementary tables of open-access papers
Resource: https://rummagene.com/

Labelled down (57):
- MNDA (myeloid cell nuclear differentiation antigen)
- USP18 (ubiquitin specific peptidase 18)
- IRF7 (interferon regulatory factor 7)
- NCF1C (neutrophil cytosolic factor 1C (pseudogene))
- BST2 (bone marrow stromal cell antigen 2)
- LAP3 (leucine aminopeptidase 3)
- ISG15 (ISG15 ubiquitin like modifier)
- PARP14 (poly(ADP-ribose) polymerase family member 14)
- LIF (LIF interleukin 6 family cytokine)
- ASPHD2 (aspartate beta-hydroxylase domain containing 2)
- NCF1B (neutrophil cytosolic factor 1B (pseudogene))
- MVP (major vault protein)
- LAMP3 (lysosome associated membrane protein 3)
- JUN (Jun proto-oncogene, AP-1 transcription factor subunit)
- EHD4 (EH domain containing 4)
- GALNT10 (polypeptide N-acetylgalactosaminyltransferase 10)
- STRIP2 (striatin interacting protein 2)
- USP41P (ubiquitin specific peptidase 41, pseudogene)
- IL1B (interleukin 1 beta)
- PYHIN1 (pyrin and HIN domain family member 1)
- CCND2 (cyclin D2)
- RIGI (RNA sensor RIG-I)
- IRF8 (interferon regulatory factor 8)
- EIF2AK2 (eukaryotic translation initiation factor 2 alpha kinase 2)
- MX1 (MX dynamin like GTPase 1)
- IFIT3 (interferon induced protein with tetratricopeptide repeats 3)
- CDKN1A (cyclin dependent kinase inhibitor 1A)
- IFIT2 (interferon induced protein with tetratricopeptide repeats 2)
- IFI30 (IFI30 lysosomal thiol reductase)
- LAG3 (lymphocyte activating 3)
- CCDC6 (coiled-coil domain containing 6)
- PLSCR1 (phospholipid scramblase 1)
- CCL2 (C-C motif chemokine ligand 2)
- NCF1 (neutrophil cytosolic factor 1)
- CD274 (CD274 molecule)
- AIM2 (absent in melanoma 2)
- EPSTI1 (epithelial stromal interaction 1)
- MX2 (MX dynamin like GTPase 2)
- TNFSF10 (TNF superfamily member 10)
- STAT1 (signal transducer and activator of transcription 1)
- TDRD7 (tudor domain containing 7)
- SAMD9L (sterile alpha motif domain containing 9 like)
- TJP2 (tight junction protein 2)
- GCSAM (germinal center associated signaling and motility)
- DDX60 (DExD/H-box helicase 60)
- SP100 (SP100 nuclear body protein)
- DTX3L (deltex E3 ubiquitin ligase 3L)
- OAS2 (2'-5'-oligoadenylate synthetase 2)
- GPR155 (G protein-coupled receptor 155)
- IFIH1 (interferon induced with helicase C domain 1)
- CRISPLD1 (cysteine rich secretory protein LCCL domain containing 1)
- PARP9 (poly(ADP-ribose) polymerase family member 9)
- OAS3 (2'-5'-oligoadenylate synthetase 3)
- RHOU (ras homolog family member U)
- TCP11L1 (t-complex 11 like 1)
- IFIT1 (interferon induced protein with tetratricopeptide repeats 1)
- IFIT1B (interferon induced protein with tetratricopeptide repeats 1B)
